# telomere-nuclear envelope anchor activity

Organism: Schizosaccharomyces pombe
Source: Gene Ontology annotations
Aspect: molecular function
Evidence codes: IMP mutant phenotype; IPI physical interaction

The binding activity of a molecule that brings together the telomeric region of a chromosome and the inner nuclear membrane by interacting with both the telomere and the nuclear membrane, in order to establish and maintain the telomeric location.

Genes annotated directly (2):
- bqt3 (bouquet formation protein Bqt3): enables, IPI with bqt4 (has input rap1; has input bqt4; part of meiotic telomere clustering) PMID:19948484
- bqt4 (integral nuclear inner membrane protein Bqt4): enables, IPI with rap1 (has input rap1; has input bqt3; part of meiotic telomere clustering) PMID:19948484; IPI with rap1 (has input rap1; part of mitotic telomere tethering at nuclear periphery) PMID:30462301; IPI with rap1 (has input rap1; part of meiotic telomere tethering at nuclear periphery) PMID:30462301; IMP (happens during cell quiescence; has input rap1; part of telomere maintenance) PMID:31980821

Identifier: GO:0140473
Synonyms: nuclear envelope-telomere anchor activity; telomere-nuclear envelope anchoring activity
Parent terms: is a protein-membrane adaptor activity
